Schnyder corneal dystrophy
Homo sapiens, GenCC gene-disease validity submissions

Identifier: MONDO:0007374

Genes (1):
- UBIAD1 (UbiA prenyltransferase domain containing 1): strong (autosomal dominant, Ambry Genetics); strong (autosomal dominant, Labcorp Genetics (formerly Invitae)) PMID:17668063 PMID:18176953; supportive (autosomal dominant, Orphanet) PMID:22065921 PMID:23169578; definitive (autosomal dominant, G2P) PMID:17668063 PMID:17960116; 1 more
